Organism: Mus musculus
Source: UniBind robust binding sites (part 3 of 6)
Method: ChIP-seq peaks with a well-placed motif match, within 1000 bases of a transcription start site; from most of the collection's experiments

Genes with a site, most supported first, continued:
Ndufaf7, Prkd3, Rmdn2, Hnrnpll, Mta3, C430042M11Rik, Zfp36l2, Ppm1b, ENSMUSG00000117628, Gm30794, Nrxn1, Jcad, Arhgap12, Epc1, Mir1893, Gm28529, Rock1, Mir1b, Dsc2, Dtna, Zfp397, Lims2, Ercc3, Cdc25c, ENSMUSG00000097755,
Fam53c, Hars1, Hars2, Gnpda1, Spry4, ENSMUSG00000118257, Nr3c1, Kcnn2, Ap3s1, Atg12, Commd10, ENSMUSG00000117588, Lox, Isoc1, Slc26a2, Csnk1a1, Bvht, Il17b, Ablim3, Wdr7, Gm50104, Nars1, Gm36092, Mppe1, Cidea,
B430212C06Rik, Prelid3a, Gm50259, ENSMUSG00000117889, Elac1, Lipg, Gm20544, Pias2, F830208F22Rik, Siglec15, Gm50347, Zfp516, Gm37216, Unc93b1, Acy3, Top6bl, Zdhhc24, Mrpl11, Cst6, Eif1ad, Banf1, Tsga10ip, Drap1, AI837181, Fosl1,
Ccdc85b, Rnaseh2c, Malat1, Gm37376, ENSMUSG00000098986, Cdc42ep2, Pola2, Mrpl49, Fau, Mir192, Mir194-2, Ppp1r14b, Flrt1, Mark2, Zfta, Plaat3, Ganab, Mta2, Sdhaf2, Cpsf7, Stx3, Gna14, D030056L22Rik, Gm17800, Glis3,
Pten, Stambpl1, Pank1, Pcgf5, Gm47735, Lcor, Zdhhc16, Exosc1, Gm23113, Hps1, Gm16244, Mrpl43, Twnk, Lbx1, Slc68a1, Trim8, Nt5c2, Ina, Taf5, Gsto2, Gm16298, Adra2a, Tcf7l2, ENSMUSG00000117871, Gfra1,
Hspa12a, ENSMUSG00000043623, Fam204a, Meig1, Nudt5, Cdc123, Il15ra, Gm37565, Nebl, Tmem210, Fam163b, Dbhos, Vav2, Rxra, Ntng2, 6530402F18Rik, Rapgef1, Cercam, Nup188, Dolk, Sh3glb2, Mir3089, Tor1a, Gm13405, Prdm12,
ENSMUSG00000085224, Uck1, Slc25a25, Ralgps1, Zbtb43, Mvb12b, Mapkap1, Fbxw2, Phf19, Lhx6, Ptgs1, ENSMUSG00000085201, ENSMUSG00000025201, Cobll1, ENSMUSG00000086881, Gm37666, Phospho2, Cfap210, Tlk1, Mettl8, Itga6, Sp3, Sp3os, Atf2, Lnpk,
ENSMUSG00000087205, Zfp385b, Dnajc10, Nckap1, Ypel4, Ptprj, Mtch2, ENSMUSG00000075036, Gm9821, ENSMUSG00000086980, Gm13885, Prrg4, Eif2ak4, Bahd1, Nusap1, Oip5, Itpka, Mapda, Lcmt2, Trp53bp1, Shf, Morrbid, Tmem87b, Ttl, ENSMUSG00000087151,
Slc20a1, Gm56350, Lzts3, Smox, 5330413P13Rik, Rassf2, Slc23a2, Gm14051, Gpcpd1, Crls1, Gm14104, Jag1, Macrod2, Dtd1, Gm14092, Crnkl1, Cfap61, Apmap, Ninl, ENSMUSG00000084935, Dusp15, Pdrg1, Nol4l, 1700003F12Rik, Map1lc3a,
Ggt7, Ergic3, 6430550D23Rik, Phf20, Gm37790, Snhg17, Fitm2, ENSMUSG00000053353, R3hdml, Serinc3, 0610039K10Rik, Rims4, ENSMUSG00000085274, Gm52960, ENSMUSG00000086970, Gm16796, Zbp1, Gnas, Osbpl2, Cables2, Slc17a9, Samd10, Pkia, ENSMUSG00000082766, Mecom,
Phc3, Cldn11, Dnajc19, Spry1, Gm42922, Jade1, Slc7a11, Noct, Setd7, ENSMUSG00000104166, Maml3, Gm42842, Serp1, Eif2a, Tiparp, 4931440P22Rik, Ppm1l, B3galnt1, Pdgfc, Arhgef11, ENSMUSG00000093230, Bglap3, ENSMUSG00000096792, Slc50a1, Efna4,
ENSMUSG00000097004, Shc1, Ube2q1, 4632404H12Rik, Ltap1, Ubap2l, Gm53012, Mir190b, Dennd4b, Ints3, S100a3, Lce1m, Tdrkh, ENSMUSG00000097515, Gm42463, Pogz, ENSMUSG00000085956, Cers2, ENSMUSG00000093424, Golph3l, Gm42671, Adamtsl4, Mir7014, Prpf3, Gm26594,
H2bc21, H3c13, ENSMUSG00000087610, Hmgcs2, Igsf3, Csde1, Ampd1, ENSMUSG00000089075, Bcas2, Trim33, ENSMUSG00000104973, Rhoc, Dram2, Cept1, Lrif1, Sypl2, ENSMUSG00000105961, Henmt1, ENSMUSG00000051638, Gpr88, Dbt, Prss12, ENSMUSG00000105784, Tram1l1, Ap1ar,
Gm43653, Fam241a, Pla2g12a, Npnt, Cisd2, ENSMUSG00000080330, Gm43723, Pkn2, 9530052C20Rik, Gm43646, Col24a1, Bcl10, Prkacb, Ak5, Rabggtb, ENSMUSG00000065463, Gm43400, Ankrd13c, ENSMUSG00000083186, Bpnt2, Fam110b, Ca8, Chd7, Gm11837, Osgin2,
Faxc, ENSMUSG00000081789, Pm20d2, Dnaja1, Mir207, Spink4, Nfx1, Fam219a, Dnai1, Il11ra1, Stoml2, Unc13b, Tesk1, Cd72, Npr2, ENSMUSG00000092675, Spag8, Zbtb5, Exosc3, Dcaf10, Tdrd7, Trmo, Erp44, Invs, Mexis,
Fktn, Ctnnal1, Gm12530, Pakap, ENSMUSG00000092345, Gng10, Gm11209, Tmem268, Pappa, Zdhhc21, Snapc3, Psip1, Rraga, ENSMUSG00000084939, Hook1, 9530080O11Rik, Cyp2j13, Ror1, Jak1, Dnajc6, Dhcr24, Ssbp3, Zyg11b, Btf3l4, Txndc12,
Foxd2, Foxd2os, Rad54l, Gm17114, B4galt2, Gm12841, Ipo13, Kdm4a, Foxj3, Frg2f1, Exo5, Mycl, Pabpc4, Mir6398, Zc3h12a, Map7d1, AU040320, Ncdn, Gja4, Map3k6, Stmn1, ENSMUSG00000092812, Paqr7, Ldlrap1, Rcan3,
Pithd1, E2f2, Tcea3, Cela3b, Eif4g3, Ubxn10, Gm25280, Tmco4, Micos10, Iffo2, Rcc2, Fam131c, Tmem82, Dnajc16, Espn, Wrap73, Ski, Tmem278, Agrn, Dbf4, Slc25a40, Sema3a, Ptpn12, Gsap, Psmc2,
Dnajc2, Gbx1, Rheb, Galntl5, Galnt11, ENSMUSG00000054116, Gm43141, 9530036O11Rik, Tyms, Cimip2c, Pisd, Gm43851, Tmem129, Tacc3, Mxd4os1, Fam193a, Sh3bp2, Gm22847, Psapl1, Cpeb2, ENSMUSG00000029089, Ppargc1a, Dhx15, 9230114K14Rik, Gm40304,
Stim2, Pcdh7, Klf3, ENSMUSG00000097640, ENSMUSG00000106205, Tlr6, Gm42646, ENSMUSG00000106706, Slc30a9, Snora26, Dancr, Gm43416, Srd5a3, Aasdh, Gm34728, Sowahb, Septin11, Gm43173, Fras1, Hnrnpd, Lrrc8c, Lrrc8d, Btbd8, Gm43592, Slc49a3,
Crlf2, Myo18b, Coro1c, Gltp, Gm57857, Acads, Rnf10, Pxn, ENSMUSG00000086849, Hspb8, Ksr2, Hrk, Tmem116, Sh2b3, ENSMUSG00000104872, Pheta1, ENSMUSG00000104719, Camkk2, Gm43684, AI480526, Gm37939, Rilpl1, Gm43034, Tmed2, Gm32585,
Galnt17, Hip1, Gm43091, Cux1, Trim56, Mir8116, Slc12a9, ENSMUSG00000086873, Sun1, Micall2, Mafk, Ttyh3, Brat1, Foxk1, Radil, Wipi2, Rnf216, Spdye4b, Rbak, Daglb, Cyth3, ENSMUSG00000107271, ENSMUSG00000097321, Rpa3, Umad1,
Gm45062, Mdfic, Tspan12, Gm30270, Gm22267, Zfp800, Gcc1, Mir96, Mir183, Gm37728, Podxl, Mtpn, D630045J12Rik, Slc37a3, Tmem178b, Dennd11, Trbv3, Tpk1, Zfp777, ENSMUSG00000092928, Atp6v0e2, 1700026J14Rik, Gsdme, Cbx3, Hoxa7,
Hoxa10, ENSMUSG00000098435, ENSMUSG00000098969, 9130019P16Rik, Wipf3, Fam13a, Ccser1, ENSMUSG00000097924, Rmnd5a, Chmp3, ENSMUSG00000107406, Atoh8, Vamp5, Ctnna2, Dok1, Dysf, ENSMUSG00000107926, Spr, 4930553P18Rik, Add2, Snrnp27, Aak1, 2610306M01Rik, Rab43, H1f10,
Gm5577, ENSMUSG00000106591, Rab7, Gm14573, Gm44002, Gm45218, Nr2c2, Rbsn, Eogt, Gm44065, Mitf, ENSMUSG00000088699, Gm20696, Eif4e3, Lrrn1, Tada3, Arpc4, Gm44331, Syn2, ENSMUSG00000097486, Timp4, Gm44079, Marchf8, Gm44957, ENSMUSG00000107434,
Adipor2, Tuba8, Iqsec3, Lpcat3, Mlf2, Iffo1, ENSMUSG00000030337, Cd27, Tspan11, Gm44371, Gm44000, 2310001H17Rik, H2aj, ENSMUSG00000105415, Plekha5, Gm44013, Recql, Golt1b, Gm15779, Ppp1r12c, ENSMUSG00000109724, Zfp446, Ccdc9, Gm45508, Arhgap35,
Slc1a5, Mypop, Dmwd, Eml2, Ppm1n, Gm44698, ENSMUSG00000108854, Zfp111, Hnrnpul1, Plekhg2, Nccrp1, Gm44702, Lgals4, Ryr1, 2200002D01Rik, Zfp74, ENSMUSG00000063623, Gm26810, Arhgap33, Lsm14a, ENSMUSG00000108732, Nudt19, ENSMUSG00000097509, Dpy19l3, ENSMUSG00000046372,
AW146154, Gm20449, Gm2381, Zfp175, Shank1, Josd2, Mybpc2, Myh14, Gm15545, Prmt1, Fcgrt, Gm45619, Tulp2, Plekha4, Bcat2, Fut1, Tmem143, Syngr4, Gtf2h1, Hps5, Gm5331, Ldha, Uevld, Ptpn5, Ano5,
Mkrn3, Gm45213, Chsy1, Gm23042, ENSMUSG00000108846, Isg20, Abhd2, ENSMUSG00000108387, Fanci, Mesp2, Gm21057, Ttll13, Rccd1, Man2a2, Wdr73, Whamm, Gm44993, Abhd17c, Ctxnd1, Fzd4, Me3, ENSMUSG00000092071, Tenm4, Myo7a, Omp,
Tsku, Map6, ENSMUSG00000109002, Coa4, Plekhb1, Fchsd2, Arap1, ENSMUSG00000110195, Numa1, Trim68, Gm45527, Rpl27a, Snora3, Tmem9b, 4930431P19Rik, Gm9132, ENSMUSG00000099803, B430319F04Rik, Rnf141, Far1, Gm45615, Rras2, Gm15500, Plekha7, Itpripl2,
Ldaf1, ENSMUSG00000109445, Polr3e, Kdm8, Nsmce1, 1700123J17Rik, Atp2a1, Sh2b1, Eif3c, Gm25579, Doc2a, Maz, Tbc1d10b, Gm39090, Hsd3b7, Gm21974, Vkorc1, Kat8, Inpp5f, Fgfr2, Gm44891, Gm16764, Zranb1, ENSMUSG00000110282, Ctbp2,
Glrx3, Stk32c, Lrrc27, Gm45328, Fuom, Ano9, Brsk2, ENSMUSG00000089731, Ifitm10, Ctsd, ENSMUSG00000099143, Igf2, Igf2os, Mir7064, Tnfrsf22, Fgf15, Ccnd1, Xab2, Pet100, Gm7461, Gm6410, Efnb2, ENSMUSG00000040467, 9530052E02Rik, Ing1,
Ankrd10, Mir7238, Arhgef7, Atp11a, Mir9768, Slc9d1, Dcun1d2, ENSMUSG00000106670, Arhgef10, Slc20a2, ENSMUSG00000053979, Adam18, Letm2, ENSMUSG00000043794, Rab11fip1, Ppp2cb, Gm45349, Lonrf1, Ufsp2, Cfap96, Lrp2bp, Ankrd37, Rwdd4a, Trappc11, Ing2,
Cdkn2aip, Hpgd, Sap30, Mfap3l, Hpf1, Msmo1, Psd3, Csgalnact1, Atp6v1b2, Slc18a1, Zfp869, ENSMUSG00000079033, Gm45546, Lsm4, Rab3a, Slc5a5, Ano8, Tmem221, Slc27a1, Niban3, Cherp, F2rl3, ENSMUSG00000074235, Gm45714, Gm25138,
ENSMUSG00000084682, Mir1199, Rfx1, C330011M18Rik, Gm26887, Rad23a, Calr, ENSMUSG00000087685, Junb, Fbxw9, A230103J11Rik, 4921524J17Rik, 1700051O22Rik, Lonp2, Chd9, Rbl2, Gm28516, Nup93, Herpud1, Gm15890, Cx3cl1, Polr2c, Dok4, Cfap20, Setd6,
Cdh11, Cmtm4, Pdp2, Ctcf, Agrp, Gm5914, Pard6a, Acd, Cenpt, Mir7074, Esrp2, 1810019D21Rik, Zfhx3, Cmtr2, Cog4, Mir1957b, Wdr59, Gabarapl2, Kars1, Terf2ip, Wwox, Clmb, Fbxo31, Banp, Gm27011,
Cyba, Mvd, Rhou, Ccsap, Cog2, Fsaf1, Gnpat, Mir21c, ENSMUSG00000075864, Itgb1, Gucy1a2, Maml2, Cep57, Fam76b, Sesn3, ENSMUSG00000111085, Taf1d, ENSMUSG00000077614, Mir7650, Col5a3, Mir1900, Gm47079, Kri1, Yipf2, Timm29,
Plppr2, Elof1, Septin7, Gm5120, Snx19, ENSMUSG00000111109, Adamts8, Gm27240, Gm47785, St3gal4, 4930581F22Rik, Rpusd4, Sir2l1, Gm48717, Msantd2, Mir125b-1, Gm28119, ENSMUSG00000111726, Sc5d, Usp2, Dpagt1, Slc37a4, Gm47204, Bcl9l, Gm47205,
Arcn1, Mpzl2, Mpzl3, Gm48840, Plet1os, Pts, Gm47077, Rdx, Poglut3, Dmxl2, Mir5710, Gm36940, Imp3, Clk3, Stra6, Gm15507, Gm19208, Dennd4a, Clpx, Pdcd7, Tln2, M5C1000I18Rik, Gm47233, Nedd4, Rab27a,
Leo1, ENSMUSG00000093211, Mto1, Gm17324, Htr1b, D430036J16Rik, Sh3bgrl2, Tpbg, ENSMUSG00000056031, Gm2324, 4933400C23Rik, Gm5370, Armc8, Nck1, Stag1, Cep63, Anapc13, Amotl2, Col6a5, Wdr82, Abhd14b, Abhd14a, Sema3f, Mst1r, Camkv,
Gm37974, Qrich1, Map4, Gm23377, Setd2, Trim71, Cnot10, Cmtm8, Osbpl10, Plcd1, Oxsr1, Eif1b, D830035M03Rik, Entpd3, ENSMUSG00000110730, ENSMUSG00000110751, Zbtb47, ENSMUSG00000097820, ENSMUSG00000092042, Tmem158, B630019K06Rik, AA414768, Nyx, Cask, Jade3,
Syn1, Il13ra1, Arhgef6, Tmem185a, Atp6ap1, Gdi1, Gm14780, Klhl15, Gm14826, Arhgef9, Gm14807, Msn, Yipf6, Gm14842, Itgb1bp2, Xkrx, Slc25a53, ENSMUSG00000084645, Apex2, Maged2, Gpr143, Klf8, Ubqln2, Gm8644, Smpx,
Rps6ka3, Sh3kbp1, Rbbp7, Xkr4, Mrpl15, Lypla1, Gm37988, Tcea1, Sntg1, Slco5a1, Terf1, Sbspon, Stau2, Gm45784, Gm28756, Kcnq5, ENSMUSG00000102766, Mir30a, Col19a1, Ptp4a1, Ptpn18, Neurl3, ENSMUSG00000103159, Txndc9, Gm5099,
Mir6349, Creg2, Il1r1, Slc9a2, Tex30, Mettl21e, Mfsd6, Ormdl1, Pms1, Gm28778, Asnsd1, Gm28551, Asdurf, Pgap1, Sf3b1, Coq10b, ENSMUSG00000103030, Boll, ENSMUSG00000101129, Kctd18, Fam117b, Abi2, Gm13754, Fzd5, ENSMUSG00000101387,
Fn1, Apol7d, Ctdsp1, Wnt10a, Cryba2, Retreg2, Zfand2b, Gm29253, Rnf228, Wdfy1, ENSMUSG00000104497, Dock10, Gm47791, ENSMUSG00000113973, Dner, 2810459M11Rik, Ngef, Atg16l1, Dgkd, ENSMUSG00000103996, Gm29538, ENSMUSG00000101997, Gm36970, Ube2f, Asb1,
Gm29100, Or6b3, ENSMUSG00000100781, ENSMUSG00000101995, Rnpepl1, 5033417F24Rik, Capn10, Stk25, Gm7967, Rnf152, Gm17634, Tnfrsf11a, Gm37779, ENSMUSG00000100247, Bcl2, Kdsr, Gli2, ENSMUSG00000101386, Ddx18, Mcm6, Thsd7b, Pfkfb2, Gm29427, Gm29103, Gm26616,
Mybph, ENSMUSG00000096712, Nav1, Camsap2, Ddx59, 9230116N13Rik, Zfp281, Platr23, Nr5a2, Nek7, Lhx9, 2310009B15Rik, B3galt2, Tpr, Odr4, Swt1, Trmt1l, Apobec4, Arpc5, Rgl1, Lamc2, Lhx4, ENSMUSG00000102837, ENSMUSG00000102961, ENSMUSG00000049881,
Rasal2, Rc3h1, Zbtb37, Tnfsf4, Mir199a-2, Dnm3os, Gm37644, Ccdc181, Pou2f1, Gm26665, Fam78b, Gm16701, Nuf2, Nos1ap, Fcgr2b, Fcgr4, Ufc1, Pfdn2, Nit1, Vangl2, Apcs, Opn3, Chml, Pld5, Gm37706,
Gm37280, Gm37858, Adss2, Sccpdh, Gm31728, Lbr, Capn2, Mia3, Dusp10, 1700056E22Rik, Hlx, Eprs1, ENSMUSG00000097261, Gm9722, Lyplal1, Gm37422, Gm28172, Prox1, Prox1os, Flvcr1, 1700034H15Rik, Mir3473c, ENSMUSG00000094131, A730013G03Rik, Irf6,
Hsd11b1, Gm37650, Mthfd1l, Ccdc170, Vip, ENSMUSG00000112179, Ulbp1, Tab2, Samd5, ENSMUSG00000097007, Gm24343, Gm48844, Tnfaip3, Olig3, Pde7b, Ahi1, Gm40614, Epb41l2, L3mbtl3, Dse, ENSMUSG00000046463, Gm16364, Slc60a2b, ENSMUSG00000097890, Cdk19,
ENSMUSG00000038491, Mettl24, Cdc40, Ak9, Sesn1, Afg1l, ENSMUSG00000111293, 1700027J07Rik, Gm47392, Prep, Popdc3, Gm15934, Grik2, Gm48123, Gm40646, ENSMUSG00000092914, Gopc, Gm47580, Slc35f1, Man1a, Gm16998, Dnajb12, Cdh23, Pcbd1, Adamts14,
ENSMUSG00000112710, Fam241b, Vps26a, Slc25a16, Rufy2, Gm49454, ENSMUSG00000112619, Zfp365, Gm47078, 4930545H06Rik, Slc16a9, ENSMUSG00000037747, Bcr, Gm48158, Snrpd3, Gucd1, Ggt5, Mif, Derl3, Gm16240, Pcnt, Lss, Tspear, Krtap10-21, Krtap10-29,
Krtap10-4, Krtap10-10, Trpm2, Aire, Cstb, Pdxk, Syde1, ENSMUSG00000112021, 2610008E11Rik, Mier2, Cimap1d, Gm48495, Abca7, Stk11, Rps15, Mbd3, Gm49322, Ap3d1, Tmprss9, Pias4, Snord37, Matk, Cactin, Tbxa2r, Gipc3,
Tle5, Nfyb, ENSMUSG00000090200, Washc4, Ckap4, ENSMUSG00000089451, Cry1, Fbxo7, ENSMUSG00000097692, Arl1, Gm4925, Utp20, Scyl2, 1500026H17Rik, Slc25a3, Nedd1, 5730420D15Rik, Ube2n, Gm33377, Dusp6, Cep290, Tmtc3, Myf5, Ppp1r12a, Syt1,
E2f7, Kcnc2, Ptprr, Cnot2, Gm31593, Frs2, Gm37852, Gm47024, Grip1, Gm47009, Hmga2, ENSMUSG00000112716, Tbc1d30, Gns, Gm50454, Ppm1h, Mir8104, Slc16a7, Gm47862, Atp23, Gm47972, Kif5a, Ddit3, ENSMUSG00000092384, LOC139637967,
Inhbe, Stat6, Myo1a, Atp5f1b, ENSMUSG00000111947, Snord59a, Rbms2, Il23a, Gm23241, ENSMUSG00000088393, Nabp2, Myl6b, Zc3h10, Ormdl2, Sarnp, Gm18755, Pla2g3, ENSMUSG00000084310, Osbp2, Gal3st1, Tbc1d10a, Mtmr3, Thoc5, Ccdc117, Ube2d-ps,
Gck, Ogdh, Ccm2, Ikzf1, Fignl1, Pno1, Dnaaf10, Etaa1, ENSMUSG00000086468, Peli1, Commd1, Commd1b, Pus10, Pex13, Gm12092, Psme4, Wwc1, Mat2b, Gabrb2, C1qtnf2, Rnf145, ENSMUSG00000083017, Sox30, Nipal4, Cdk2ap1rt,
Gm12189, Tbc1d9b, Mrnip, Maml1, Grm6, Zfp2, Sec24a, Ppp2ca, ENSMUSG00000093006, Fstl4, Rad50, Acsl6, Fnip1, Ccdc69, Slc36a1, Galnt10, Gm12249, Cnot8, Trim17, H2ac25, H2bc26, Iba57, Wnt9a, Or2b11, Pemt,
4930412M03Rik, Slc5a10, Cenpv, Snord49b, Snord49a, 2410006H16Rik, ENSMUSG00000085170, ENSMUSG00000086674, Map2k4, Shisa6, Mir6923, Myh4, Mir6406, Mfsd6l, Ndel1, Rnf227, Fxr2, Sox15, Kctd11, Pimreg, Smtnl2, Sgsm2, Rtn4rl1, ENSMUSG00000109715, Crk,
Rph3al, Vps53, Glod4, Mrm3, ENSMUSG00000102038, Dhrs13, Dhrs13os, Flot2, Eral1, Unc119, Sarm1, ENSMUSG00000070354, Evi2a, Cdk5r1, Tmem98, Ap2b1, Taf15, Znhit3, Ppm1d, Bcas3os1, Rad51c, Tex14, Tom1l1, Itga3, Slc35b1,
Gm29477, Abi3, Ttll6, Snx11, Gm11574, Tbkbp1, Cisd3, Pcgf2, Psmb3, Plxdc1, Fbxl20, Ikzf3, Msl1, Casc3, Rapgefl1, Krtap3-2, Gm14180, Krtap4-22, Krtap4-9, Krtap4-23, Krtap9-21, Gm11561, Krtap17-1, Krt33a, Krt19,
Hap1, Odad4, Ghdc, Stat3, Meox1, Atxn7l3, Gjc1, C1ql1, Hexim2, Fmnl1, Map3k14, ENSMUSG00000086222, Tlk2, ENSMUSG00000099681, Ddx42, Ccdc47, Smarcd2, Cep95, Gm11706, Smurf2, ENSMUSG00000099125, 1810010H24Rik, Pitpnc1, Psmd12, ENSMUSG00000087393,
Sstr2, Cog1, Cpsf4l, Sdk2, Rpl38, Gprc5c, Cdr2l, Gga3, Mrps7, Caskin2, Llgl2, Mxra7, ENSMUSG00000085434, Usp36, Cbx8, ENSMUSG00000086306, Gaa, Sgsh, Slc26a11, Nptx1, Gm11762, ENSMUSG00000043993, ENSMUSG00000104657, Mir6935, Oxld1,
Ccdc137, Mrpl12, P4hb, Sirt7, Mir6936, Mafg, Notum, Hmga1b, Gps1, Rfng, Cd7, Gm11866, Kif3c, Asxl2, 1110002L01Rik, Rhob, Rdh14, 9530020I12Rik, Smc6, Gen1, Ddx1, Gm4804, Gm48558, Rock2, Hpcal1,
Asap2, Gm47878, Colec11, Rnaseh1, Tmem18, Gm29542, Slc26a4, Dus4l, Cog5, Snx13, Mir1938, Immp2l, Lrrn3, Nova1, Coch, Npas3, Ralgapa1, ENSMUSG00000046747, ENSMUSG00000092949, Mipol1, Prps1l3, Sec23a, Klhl28, Togaram1, Fancm,
Gm47870, Dact1, Six1, Trmt5, D830013O20Rik, Gm8075, Zbtb25, AI463170, Rab15, Vti1b, Zfyve26, Gm5654, ENSMUSG00000112545, Gm30025, Srsf5, ENSMUSG00000112880, Numb, Gm47943, Acot6, Mideas, Rnf113a2, Ylpm1, Dlst, Acyp1, Zc2hc1c,
Tmed10, Gm47819, Fos, Tmem63c, Ngb, Tmed8, Samd15, Sptlc2, Nrxn3, Gtf2a1, Sel1l, Efcab11, Tdp1, Gm10433, Gm36756, Cpsf2, Ndufb1, Rin3, Mir1936, Ubr7, Gm20604, Gon7, Gm28051, Otub2, Ppp4r4,
Glrx5, ENSMUSG00000113722, D430019H16Rik, Bdkrb1, Gm22079, Dync1h1, Gm35558, Hsp90aa1, Gm266, ENSMUSG00000112991, Tmem179, Mir6939, Cep170b, Pld4, Clba1, Gpr132, Btbd6, ENSMUSG00000096107, Gm48530, ENSMUSG00000113259, Calml3, ENSMUSG00000114195, Gm48251, Idi1, Gm48574,
Gm48887, Chrm3, B3galnt2, AW209491, Zkscan8, H2ac15, H2bc15, ENSMUSG00000105580, Zfp184, Gm11280, Prss16, Gm48356, H2ac10, ENSMUSG00000105109, ENSMUSG00000088030, Hfe, H3c3, H2bc3, H2ac5-ps, ENSMUSG00000106595, Carmil1, ENSMUSG00000085603, ENSMUSG00000113216, Mboat1, Gmds,
ENSMUSG00000113965, Gm47127, Gm48770, Bloc1s5, Gm47400, Eef1e1, Gm47061, Nedd9, Hivep1, Tbc1d7, Jarid2, Dtnbp1, ENSMUSG00000113553, Cap2, ENSMUSG00000114752, Gm22960, Fam120a, Bicd2, Fbxw17, Nxnl2, Syk, Auh, Ror2, ENSMUSG00000025867, Prelid1,
Prr7, Gm47071, Slc25a48, Spock1, Mir874, Golm1, Dapk1, Gm3325, Zfp808, Mir27b, Mir23b, Mir3074-1, Mir24-1, Gm48593, Tent4a, Ube2ql1, Med10, Lpcat1, Exoc3, Lrrc14b, Arrdc3, ENSMUSG00000089827, ENSMUSG00000114372, Tmem161b, A230107N01Rik,
Zcchc9, Ankrd34b, ENSMUSG00000090907, Fam151b, Gm4814, Tent2, Ap3b1, Gm9776, Aggf1, F2rl1, F2r, Poc5, Gm48575, Gm48609, Fam169a, Gfm2, Nsa2, Hexb, 5330416C01Rik, Btf3, Gm9828, Ocln, Ccnb1, Gm29341, Shisal2b,
Elovl7, Depdc1b, ENSMUSG00000090358, Rab3c, Plk2, ENSMUSG00000114307, Mier3, Ndufs4, Mocs2, Flnb, Gm48370, Gm48526, Synpr, Atxn7, Slc4a7, Thrb, Gm48781, Mss51, Zswim8, Camk2g, Gm30108, Vcl, Comtd1, A430057M04Rik, Kcnma1,
Gm47920, ENSMUSG00000114349, Lrtm1, Il17rb, Chdh, Dcp1a, Sfmbt1, Nisch, Tnnc1, Cdhr1, ENSMUSG00000089901, Fermt2, Gm37257, Cdkn3, ENSMUSG00000021846, Tmem260, Supt16, ENSMUSG00000097533, Mettl3, Abhd4, Prmt5, Cdh24, Gm17606, Acin1, Bcl2l2,
Il25, Rabggta, Mphosph8, Btf3-ps18, Gja3, Micu2, ENSMUSG00000097303, ENSMUSG00000102151, Gm37820, Mir6541, ENSMUSG00000087652, Fzd3, Adra1a, ENSMUSG00000114697, ENSMUSG00000114621, ENSMUSG00000102999, Gfra2, Nudt15, Lrch1, Rgcc, Kbtbd6, Gm49061, Diaph3, Pibf1, Dis3,
Tbc1d4, ENSMUSG00000114980, Fbxl3, Scel, Slain1, ENSMUSG00000093192, Obi1, ENSMUSG00000115548, Slitrk1, Dock9, Gm5089, Fbxo4, Oxct1, ENSMUSG00000087221, Ttc33, ENSMUSG00000087532, Dab2, Egflam, Gm16029, Cplane1, Nipbl, Prlr, Dnajc21, C1qtnf3, Tars1,
Mtmr12, Golph3, 1810049J17Rik, Gm49119, Ctnnd2, ENSMUSG00000055416, Marchf6, ENSMUSG00000115140, Vps13b, Polr2k, ENSMUSG00000115811, Ankrd46, Ubr5, Gm49312, Atp6v1c1, Rims2, Lrp12, Gm49254, Abra, Gm49439, ENSMUSG00000097805, Gm26684, Dscc1, Gm9920, ENSMUSG00000115200,
Sack1a, Zhx1, Gm29394, Atad2, Gm20712, Trib1, Gm19510, ENSMUSG00000093695, Asap1, Tmem71, ENSMUSG00000116289, Gm22106, 4933427E11Rik, Them6, Ly6e, Naprt, Eef1d, Tigd5, Parp10, Grina, Exosc4, Cyc1, Sharpin, Maf1, Scrt1,
Zftraf1, Kifc2, Lrrc14, Recql4, Zfp251, Zfp647, Rbfox2, Foxred2, Rac2, Cyth4, Pick1, Gm49486, Csnk1e, ENSMUSG00000116125, Mrtfa, 4930483J18Rik, L3mbtl2, Snu13, Ndufa6, Gm20324, Cyb5r3, Gm49463, Rtl6, Phf21b, Nup50,
Atxn10, Gm4825, AU022754, Selenoo, Hdac10, Alg10, Mir7648, Cpne8, Gxylt1, Twf1, Tmem106c, Pfkm, Senp1, ENSMUSG00000097150, Fkbp11, Tuba1a, Gm49450, Spats2, Kcnh3, Fmnl3, Aqp5, Cers5, Gm25897, ENSMUSG00000090500, Gm18890,
Gm49495, ENSMUSG00000116311, Gm49492, Slc4a8, Tmdd1, Fignl2, Nr4a1, ENSMUSG00000115983, Gm24128, Prr13, Atp5mc2, Mir688, Hoxc13, Zfp263, Emp2, Litaf, ENSMUSG00000080790, ENSMUSG00000115936, Gm9961, Mpv17l, Gm18334, Yars2, Hic2, Gm49573, Yeats2,
Map6d1, ENSMUSG00000116913, Ap2m1, Ehhadh, Dgkg, Fgf12, Plaat1, Xxylt1, ENSMUSG00000116946, ENSMUSG00000116617, Bex6, Iqcg, Rpl35a, Kpna1, ENSMUSG00000086324, Lrrc58, Cd80, Tmem39a, Sidt1, Spice1, Btla, ENSMUSG00000102101, Lnp1, Col8a1, Zfp654,
Cggbp1, ENSMUSG00000102344, Mir155hg, Gm49226, Krtap15-1, Hunk, Atp5po, ENSMUSG00000087190, 1700029J03Rik, ENSMUSG00000097768, B3galt5, Mx1, Mx2, C2cd2, Tiam2, Gm49221, Zdhhc14, ENSMUSG00000058542, Ttll2, Rnaset2a, Gm49673, Pabpc6, Gm24794, Map3k4, 4732491K20Rik,
Mrpl18, Tcp1, Phf10, ENSMUSG00000117049, Zfp943, Zfp942, Zfp947, Cldn9, Pkmyt1, Kctd5, Gm50071, Atp6v0c, Ccnf, Abca17, Abca3, Caskin1, Syngr3, Hs3st6, Jpt2, Unkl, Cacna1h, ENSMUSG00000117437, Metrn, Gm50367, Rab40c,
Gm16278, Axin1, Fam234a, Gm20468, Uqcc2, Gm23887, Rab44, Mdga1, Glo1, Glp1r, Slc37a1, ENSMUSG00000118295, Gm49999, Sik1, Gm17572, Akap8, Wiz, Zfp871, ENSMUSG00000091968, Cyp4f13, Zfp101, ENSMUSG00000092368, ENSMUSG00000092612, Gm29402, Adgrf2,
Enpp5, Clic5, Slc35b2, Dlk2, Srf, Ubr2, Mrps10, Mocs1, Gm20540, Tbc1d5, Stap2, Plin4, Plin3, Ptprs, Tincr, Micos13, Ndufa11, Clpp, Khsrp, Gpr108, Gm49862, AU016765, Vapa, Gm49871, ENSMUSG00000117335,
Tmem200c, Gm38593, Wdr43, ENSMUSG00000117637, Spast, Atl2, Dhx57, Morn2, Arhgef33, Gm10190, ENSMUSG00000117446, Gm49979, Lrpprc, 1110020A21Rik, ENSMUSG00000095035, Fbxo11, Ston1, Gm19145, Mtpap, Gm10556, Ccny, ENSMUSG00000117349, Gm25116, Ss18, Dsg2,
Rnf138, Galnt1, Gm7701, Mocos, Tpgs2, AW554918, Celf4, Slc25a46, ENSMUSG00000092124, Sft2d3, ENSMUSG00000117650, Gm10548, Kdm3b, Lrrtm2, ENSMUSG00000088059, Mir1949, Snora74a, ENSMUSG00000104863, Eif4ebp3, Hdac3, Rell2, Pcdh1, Prelid2, Plac8l1, Dpysl3,
ENSMUSG00000118074, Trim36, ENSMUSG00000103616, Tmed7, Eif1a, Tnfaip8, ENSMUSG00000086600, Prr16, Gm41724, Snx2, Snx24, Ppic, Chsy3, ENSMUSG00000097324, Pcyox1l, Afap1l1, Onecut2, ENSMUSG00000114210, Gm50119, Ccbe1, Gm15958, Impa2, Spire1, Cep192, 4930549G23Rik,
Rab27b, Mex3c, Mro, Dym, Ark2c, Ark2n, ENSMUSG00000056682, Epg5, Hsbp1l1, Kcng2, D330025C20Rik, Mbp, ENSMUSG00000117888, Gm30889, Zfp407, Gm45871, Kmt5b, Doc2g, Ankrd13d, Slc29a2, Brms1, Tmem151a, Pacs1, ENSMUSG00000098543, ENSMUSG00000098974,
Snx15, Atg2a, Nrxn2, Mir6990, Esrra, Stip1, Rcor2, Mir6991, Ubxn1, Ahnak, Dagla, Syt7, Tmem216, Vwce, Tmem132a, Dtx4, Cep78, C130060C02Rik, Vps13a, ENSMUSG00000046388, Gm50276, Ostf1, Nmrk1, Carnmt1, Gda,
Mamdc2, Fxn, Pip5k1b, ENSMUSG00000117979, Dock8, 1700048O14Rik, Gm50376, Ric1, A930007I19Rik, Uhrf2, Prkg1, Ppp1r3c, Fgfbp3, A330032B11Rik, Hhex, Gm38345, Tbc1d12, Ccnj, Slit1, Mms19, Gm19179, Sec31b, Pax2, Sema4g, Lzts2,
Pprc1, Nfkb2, Sufu, Borcs7, Calhm1, 1700054A03Rik, Mxi1, Smndc1, ENSMUSG00000117768, Zdhhc6, Vti1a, Nrap, Fhip2a, B230217O12Rik, Eno4, Cacul1, ENSMUSG00000092655, Nmt2, Frmd4a, Ccdc3, Camk1d, Gm37766, Gm13293, Pfkfb3, Gm37881,
Mindy3, Hacd1, Arl5b, Nsun6, Plxdc2, ENSMUSG00000081619, Bmi1, Gm13377, Pdss1, ENSMUSG00000069136, Gm13357, Cacna1b, ENSMUSG00000083796, Gm53031, Ndor1, Tmem203, Tprn, Anapc2, Ssna1, ENSMUSG00000087612, Gpsm1, Pmpca, Entr1, Sec16a, 0610009E02Rik,
Gm20532, Mir126a, Mir126b, Dbh, Brd3, Olfm1, Ddx31, Gtf3c4, Barhl1, Coq4, Trub2, Slc27a4, Dync2i2, ENSMUSG00000099041, Ntmt1, Prrx2, Mir7674, Eng, Ttc16, Ptrh1, Stxbp1, ENSMUSG00000085397, ENSMUSG00000085087, Gapvd1, Gm43761,
Rabgap1, Zbtb26, Zbtb6, Strbp, Nek6, Nr6a1, Arpc5l, Scai, ENSMUSG00000098320, Gm13470, Stam2, Fmnl2, Nr4a2, ENSMUSG00000086129, Marchf7, Rbms1, ENSMUSG00000085029, Grb14, Csrnp3, Stk39, Klhl23, Ssb, Ubr3, Gorasp2, Gm26558,
Cybrd1, Pdk1, Gpr155, ENSMUSG00000087176, Chn1, Atp5mc3, Hoxd3, Prkra, Clp1, Slc43a3, Fnbp4, Kbtbd4, Ndufs3, Celf1, Pacsin3, Arfgap2, Phf21a, ENSMUSG00000085261, Syt13, Gm13905, Commd9, Elf5, Cat, Nat10, Rcn1,
Mpped2, Fibin, Katnbl1, Arhgap11a, Fam98b, Inafm2, Ivd, Chp1, Exd1, Tyro3, Pla2g4b, Vps39, Tmem87a, Ganc, Cdan1, Map1a, Hypk, Duoxa1, Slc30a4, Myef2, Fgf7, Trpm7, Sppl2a, Ap4e1, Kcnip3,
Acoxl, Fbln7, Sirpa, Snrpb, ENSMUSG00000082985, Slc4a11, Fermt1, Gm14210, Tasp1, Flrt3, ENSMUSG00000086384, Ovol2, ENSMUSG00000084837, Sec23b, ENSMUSG00000001768, Ralgapa2, Acss1, E130215H24Rik, Nsfl1c, Slc52a3, Commd7, Dnmt3b, ENSMUSG00000079000, Bpifb2, Necab3,
Ahcy, ENSMUSG00000109877, Spag4, Epb41l1, Mtcl2, Rbl1, ENSMUSG00000077990, Ctnnbl1, Sack1d, Top1, ENSMUSG00000081854, Zhx3, Emilin3, Chd6, Gm45447, Oser1, ENSMUSG00000099632, Ttpal, Sys1, Gm14302, Gm20458, Dnttip1, Wfdc3, Ncoa5, Slc35h1,
Slc2a10, Ncoa3, Gm11464, ENSMUSG00000085129, Gm14267, ENSMUSG00000093063, Arfgef2, Gm11470, Gm23201, ENSMUSG00000077698, Kcnb1, ENSMUSG00000083661, Slc9a8, Rnf114, A530013C23Rik, Kcng1, Nfatc2, Mc3r, Gcnt7, ENSMUSG00000087442, Pmepa1, Pmepa1os, Ppp1r3d, Fam217b, Psma7,
Ss18l1, Lama5, Rps21, Mir3091, B230312C02Rik, Mrgbp, Dido1, Nkain4, Gm14341, Arfgap1, Fndc11, Slc2a4rg-ps, ENSMUSG00000083397, ENSMUSG00000094830, Il7, Gm16685, Stmn2, Gm38001, Zfp704, Crh, Rpl22l1, ENSMUSG00000103827, Actrt3, Sox2, Ankrd50,
Fat4, Plk4, Pcdh18, Gm38000, Gm20402, Ufm1, Smad9, ENSMUSG00000083538, Pfn2, ENSMUSG00000106553, Selenot, Mbnl1, Veph1, Shox2, Gm8565, Golim4, Gm37256, Gask1b, ENSMUSG00000102191, Ctso, Npy2r, Sfrp2, Fhdc1, Gm42812, Fhip1a,
Glt28d2, Gm37240, ENSMUSG00000106508, Dclk2, Mettl25b, Isg20l2, Nes, Naxe, Mef2d, Smg5, Mir1905, ENSMUSG00000093390, Ash1l, Dap3, Gm15417, Pygo2, Rab13, Rps27, Gatad2b, ENSMUSG00000105350, Chtop, S100a11, Them4, ENSMUSG00000105708, Zfp687

Transcription factor: Myog (myogenin)
